Organism: Drosophila melanogaster
Source: Alliance of Genome Resources disease annotations
Evidence codes: IEA electronic annotation

Associated genes (1):
- Mcm5 (Minichromosome maintenance 5): implicated via orthology, IEA based on MCM5 (Hsa)

Disease: Meier-Gorlin syndrome 8
A Meier-Gorlin syndrome that has material basis in compound heterozygous mutation in the MCM5 gene on chromosome 22q12.
Identifier: DOID:0080255
Synonyms: MCM5-RELATED CONDITION; MGORS8
Parent terms: is a autosomal recessive disease; is a Meier-Gorlin syndrome
